Organism: Drosophila melanogaster
Source: Gene Ontology annotations
Aspect: molecular function
Evidence codes: IBA biological aspect of ancestor; IDA direct assay; IEA electronic annotation; IGI genetic interaction; IMP mutant phenotype; ISS sequence or structural similarity; TAS traceable author statement

Genes annotated directly (4):
- Mkk4: enables, TAS PMID:10878576; IBA
- Dsor1 (Downstream of raf1): enables, IMP (part of ERK1 and ERK2 cascade; part of torso signaling pathway; has input rl) PMID:28166211; IDA (has input rl) PMID:8798773; IGI with SGD:S000004354 PMID:9136016; IEA; 1 more
- lic (licorne): enables, IDA PMID:10364162; TAS PMID:10878576; IDA (has input p38b) PMID:27402810; IDA (has input p38b; has input p38a) PMID:9584193; 1 more
- hep (hemipterous): enables, IEA; ISS

GO term: MAP kinase kinase activity
Catalysis of the concomitant phosphorylation of threonine (T) and tyrosine (Y) residues in a T-X-Y motif in the activation loop of a MAP kinase (MAPK) substrate.
Identifier: GO:0004708
Synonyms: ERK activator kinase activity; MAPK activator activity; MAPKK activity
Parent terms: is a protein serine/threonine/tyrosine kinase activity
Child terms with annotated genes: JUN kinase kinase activity (1)
